Gene list: blood coagulation, fibrin clot formation
Species: Homo sapiens
Database: Harmonizome dataset GO Biological Process Annotations 2023
Link: http://amigo.geneontology.org/amigo/term/GO_0072378
Set type: biological process
Association: gene-biological process associations from curated gene annotations
Measurement: association by literature curation

Genes (15):
- APOH (apolipoprotein H)
- F12 (coagulation factor XII)
- F13A1 (coagulation factor XIII A chain)
- F13B (coagulation factor XIII B chain)
- F8 (coagulation factor VIII)
- FBLN1 (fibulin 1)
- FGA (fibrinogen alpha chain)
- FGB (fibrinogen beta chain)
- FGG (fibrinogen gamma chain)
- FLNA (filamin A)
- GP1BA (glycoprotein Ib platelet subunit alpha)
- GP1BB (glycoprotein Ib platelet subunit beta)
- GP5 (glycoprotein V platelet)
- GP9 (glycoprotein IX platelet)
- THBD (thrombomodulin)
